# PD182900

Organism: Homo sapiens
Source: Probes & Drugs

Targets (16):
- GABRD (gamma-aminobutyric acid type A receptor subunit delta): biochemical pActivity 7.04
- GABRA3 (gamma-aminobutyric acid type A receptor subunit alpha3): biochemical pActivity 7.04
- GABRB3 (gamma-aminobutyric acid type A receptor subunit beta3): biochemical pActivity 7.04
- GABRE (gamma-aminobutyric acid type A receptor subunit epsilon): biochemical pActivity 7.04
- GABRA1 (gamma-aminobutyric acid type A receptor subunit alpha1): biochemical pActivity 7.04
- GABRB1 (gamma-aminobutyric acid type A receptor subunit beta1): biochemical pActivity 7.04
- GABRA2 (gamma-aminobutyric acid type A receptor subunit alpha2): biochemical pActivity 7.04
- GABRP (gamma-aminobutyric acid type A receptor subunit pi): biochemical pActivity 7.04
- GABRQ (gamma-aminobutyric acid type A receptor subunit theta): biochemical pActivity 7.04
- GABRA6 (gamma-aminobutyric acid type A receptor subunit alpha6): biochemical pActivity 7.04
- GABRG2 (gamma-aminobutyric acid type A receptor subunit gamma2): biochemical pActivity 7.04
- GABRG3 (gamma-aminobutyric acid type A receptor subunit gamma3): biochemical pActivity 7.04
- GABRA4 (gamma-aminobutyric acid type A receptor subunit alpha4): biochemical pActivity 7.04
- GABRA5 (gamma-aminobutyric acid type A receptor subunit alpha5): biochemical pActivity 7.04
- GABRG1 (gamma-aminobutyric acid type A receptor subunit gamma1): biochemical pActivity 7.04
- GABRB2 (gamma-aminobutyric acid type A receptor subunit beta2): biochemical pActivity 7.04
